Organism: Homo sapiens
Source: Harmonizome dataset TargetScan Predicted Nonconserved microRNA Targets
Set type: microRNA
Association: target gene-microRNA associations predicted using nonconserved miRNA seed sequences
Measurement: association by computational motif search

Genes (302):
CDKN2B, GABRR1, SLC2A2, CDY1, CSRNP2, TIMELESS, ITLN1, CDY1B, CD44, ZKSCAN7, GAREM1, SNW1, EPHA8, RPN2, BACH1, CLP1, CALB2, MYOC, GALNT4, RBMS3, KCND2, CASP10, YARS2, PARP1, POC1B-GALNT4,
PSMD12, NAGS, ZNF799, CREG2, LIMS4, SH3BGRL3, RETSAT, VAMP3, GLRX5, DTWD2, LINC02872, CCKBR, BCAN, MEOX2, TM6SF2, ARL6IP5, ARL6IP1, ERI2, PM20D1, HOXA11, FAM9B, MDN1, ZNF443, VPS41, FNDC1,
ITGB7, FOXR2, SNAPIN, ZNF202, HOXA1, LIMS3, PAN3, DIABLO, ZSCAN25, PAK3, WDFY1, ATP13A4, HABP2, TBC1D2, CCPG1, DORIP1, SLC29A1, CD248, NCOR2, MRPL11, DISC1, XKRX, HSPA9, RNF207, RASD1,
TCHP, EIF2AK1, KRT72, DCUN1D5, GYS2, HS3ST3B1, GTF2H1, GPR65, HMGCLL1, NT5C2, ZC3H13, RPTOR, EFNB2, COASY, ARID5B, CCSER2, MTHFD2L, OGFOD1, ZFP3, PKHD1, GIMAP4, ELMOD3, GRM2, CBLN4, ITFG2,
NWD1, ACSL5, SLC46A3, BBS5, CEP43, LAMC1, MGP, FUNDC2, MRPS11, ACTBL2, RNF213, ART1, KCNS2, ZC3H11A, GSTCD, ZNF709, ANKS4B, TTLL3, IP6K2, MASP2, MLKL, IL17F, HID1, WDR33, MRPS18A,
GYPE, DNAJC12, METTL13, SERINC5, CHAC1, SATB2, KIR3DL1, SRF, CARNS1, SLC25A39, NALCN, RIC3, MED20, SEM1, RNF167, RET, SLC16A7, FDXR, NEK11, HOXB5, USP16, ZNF609, NCAPD3, SMYD5, RASGRP4,
FKRP, HHAT, ARHGAP22, TIMM10B, TRIM26, MTUS1, KCNE5, NIPBL, LRG1, HTR2C, KNDC1, NXN, ABITRAM, ANKRD66, CXCR5, FBXO28, POPDC1, INTS6, NALF2, EPN3, ZNF322P1, CRYZ, ADAM19, RILPL1, TKTL1,
CD276, GOLGA6L6, GGA2, UGT2B15, UGT2B17, HEXIM2, SH3BP5L, HMCES, GRAMD2B, YEATS2, LYSMD4, STX5, INTS4, PTGDR, BCR, ANGPT1, TXNL4A, GOLGA6L1, SMARCE1, TIMM8A, MPZL1, TMEM68, SEMA4D, ACSF3, PRG4,
SLC25A22, MAP4K4, TANGO2, BAIAP2, NEO1, HIF3A, SDE2, SLC2A10, POGLUT1, TOMM34, PRPF19, USP13, ROPN1L, PIM1, NPNT, SCCPDH, FGD6, MATN1, TPM4, TUBA8, PEG3, LRP2BP, FRYL, ZNF706, GALNT16,
AQP6, RND3, VAX1, H2AJ, PER3, SNAP23, PHACTR2, NMNAT1, ERO1A, MLC1, MAP1LC3B, ARHGAP31, PON1, SAMD4B, TMC7, SYNE2, FAM120C, PCYOX1L, MSN, PPP6C, SLC9A6, PYGO2, GRIA4, DCP2, ZYG11B,
NTRK2, GNAQ, SLCO1A2, ERCC6, ETV5, CMTM3, ZNF3, PHACTR4, HDAC5, RNF144B, HSPA12A, PDE2A, CIPC, ABCB9, NPTXR, LRRC75A, TBX5, SFXN1, ETNK1, TPR, KRT77, RABL3, CLEC5A, ZSWIM4, ZNF326,
LOC81691, POLDIP2, SLC25A42, PLEKHG2, KAT5, GABRA5, PJA2, SPATA18, DCUN1D1, CHAMP1, RBM25, EPHA3, INSIG1, DNAJB12, NEK7, OXGR1, CTNS, HECW2, TP53BP2, ZBED1, KCNH5, RP1, CNOT11, MED4, TRAPPC2,
ERV3-1, SPATA2

Set: hsa-miR-555
microRNA 555. microRNAs (miRNAs) are short (20-24 nt) non-coding RNAs that are involved in post-transcriptional regulation of gene expression in multicellular organisms by affecting both the stability and translation of mRNAs. miRNAs are transcribed by RNA polymerase II as part of capped and polyadenylated primary transcripts (pri-miRNAs) that can be either protein-coding or non-coding. The primary transcript is cleaved by the Drosha ribonuclease III enzyme to produce an approximately 70-nt stem-loop precursor miRNA (pre-miRNA), which is further cleaved by the cytoplasmic Dicer ribonuclease to generate the mature miRNA and antisense miRNA star (miRNA*) products. The mature miRNA is incorporated into a RNA-induced silencing complex (RISC), which recognizes target mRNAs through imperfect base pairing with the miRNA and most commonly results in translational inhibition or destabilization of the target mRNA. The RefSeq represents the predicted microRNA stem-loop. [provided by RefSeq, Sep 2009] (NCBI Entrez Gene Database, 693140)
Link: http://www.targetscan.org/cgi-bin/targetscan/vert_70/targetscan.cgi?mirg=hsa-miR-555
